# Cowpox virus CPXV208 protein (gene: CPXV208 CDS)

Organism: Homo sapiens
Source: Enrichr library Virus-Host PPI P-HIPSTer 2020
Set type: human proteins that interact, or are predicted to interact, with a virus or viral protein
Resource: http://phipster.org/

Genes (11):
- STAT1 (signal transducer and activator of transcription 1)
- YWHAZ (tyrosine 3-monooxygenase/tryptophan 5-monooxygenase activation protein zeta)
- YWHAE (tyrosine 3-monooxygenase/tryptophan 5-monooxygenase activation protein epsilon)
- YWHAQ (tyrosine 3-monooxygenase/tryptophan 5-monooxygenase activation protein theta)
- STAT3 (signal transducer and activator of transcription 3)
- YWHAG (tyrosine 3-monooxygenase/tryptophan 5-monooxygenase activation protein gamma)
- SRC (SRC proto-oncogene, non-receptor tyrosine kinase)
- BRCA1 (BRCA1 DNA repair associated)
- GRB2 (growth factor receptor bound protein 2)
- YWHAB (tyrosine 3-monooxygenase/tryptophan 5-monooxygenase activation protein beta)
- YWHAH (tyrosine 3-monooxygenase/tryptophan 5-monooxygenase activation protein eta)
